Organism: Homo sapiens
Source: Gene Ontology annotations
Aspect: biological process
Evidence codes: IEA electronic annotation; IMP mutant phenotype

Genes annotated directly (5):
- DHX36 (DEAH-box helicase 36): involved in, IMP PMID:27940037
- CDC73 (cell division cycle 73): involved in, IMP PMID:19136632
- CCNB1 (cyclin B1): involved in, IEA
- NCBP1 (nuclear cap binding protein subunit 1): involved in, IMP PMID:9342333
- NCBP2 (nuclear cap binding protein subunit 2): involved in, IMP PMID:9342333

GO term: positive regulation of mRNA 3'-end processing
Any process that activates or increases the frequency, rate or extent of mRNA 3'-end processing.
Identifier: GO:0031442
Synonyms: up regulation of mRNA 3'-end processing; up-regulation of mRNA 3'-end processing; upregulation of mRNA 3'-end processing
Parent terms: is a regulation of mRNA 3'-end processing; is a positive regulation of mRNA processing
Regulates: positively regulates mRNA 3'-end processing
